Organism: Dictyostelium discoideum
Source: Gene Ontology annotations
Aspect: cellular component
Evidence codes: IBA biological aspect of ancestor; IEA electronic annotation

Genes annotated directly (1):
- DDB_G0289233 (hypothetical protein): part of, IEA; IBA

GO term: PAS complex
A phosphatidylinositol kinase complex that contains a phosphatidylinositol-3-phosphate 5-kinase subunit (Fab1p in yeast; PIKFYVE in mammals), a kinase activator, and a phosphatase, and may also contain additional proteins; it is involved in regulating the synthesis and turnover of phosphatidylinositol 3,5-bisphosphate. In mammals the complex is composed of PIKFYVE, FIG4 and VAC14. In yeast it is composed of Atg18p, Fig4p, Fab1p, Vac14p and Vac7p.
Identifier: GO:0070772
Parent terms: is a transferase complex, transferring phosphorus-containing groups; is a membrane protein complex; part of vacuolar membrane
